Organism: Homo sapiens
Source: Gene Ontology annotations
Aspect: molecular function
Evidence codes: EXP inferred from experiment; IBA biological aspect of ancestor; IDA direct assay; IEA electronic annotation; TAS traceable author statement

Genes annotated directly (1):
- FPGS: enables, IDA (has input 5-formyltetrahydrofolic acid) PMID:25164808; IDA (has input methotrexate; has input folic acid; has input 4-aminofolic acid) PMID:3619447; TAS PMID:7721888; IDA PMID:8408020; 4 more

GO term: tetrahydrofolylpolyglutamate synthase activity
Catalysis of the reaction: ATP + tetrahydrofolyl-(Glu)(n) + L-glutamate = ADP + phosphate + tetrahydrofolyl-(Glu)(n+1).
Identifier: GO:0004326
Synonyms: folylpolyglutamate synthase activity
Parent terms: is a acid-amino acid ligase activity
